GO term: pyridoxal phosphate binding
Species: Danio rerio
Database: Gene Ontology annotations
Description: Binding to pyridoxal 5' phosphate, 3-hydroxy-5-(hydroxymethyl)-2-methyl4-pyridine carboxaldehyde 5' phosphate, the biologically active form of vitamin B6.
Identifier: GO:0030170
Parent terms: is a anion binding; is a vitamin B6 binding
Aspect: molecular function
Evidence codes: IBA biological aspect of ancestor; IEA electronic annotation

Genes annotated directly (3):
- abat (4-aminobutyrate aminotransferase): enables, IEA; IBA
- cth (cystathionase (cystathionine gamma-lyase)): enables, IEA; IBA
- thnsl2 (threonine synthase-like 2): enables, IBA

Genes annotated directly: enables, IEA (33):
aadat accs alas2 csad cthl etnppl gad1a gad2 gad3 gcat got1l1 got2a gpt gpt2 gptl hdc kyat1 kyat3.1 kyat3.2 kynu marc1 mocos oat phykpl pygb
pygl pygmb sgpl1 si:ch211-217a12.1 sptlc2a sptlc3 srr tat
